CCNY (Homo sapiens): relations recorded in curated interaction databases

CCNY interacts with ABCE1 (BioGRID) [PMID 25659154]; AHCY (IntAct) [PMID 28877994]; ANLN (BioGRID) [PMID 31586073]; ATG3 (BioGRID) [PMID 33961781]; C19orf38 (BioGRID) [PMID 33961781]; CCNL2 (IntAct/BioGRID) [PMID 26186194, 28514442, 33961781]; CCNYL1 (IntAct/BioGRID) [PMID 28514442, 33961781]; CDK14 (IntAct/BioGRID/HPRD) [PMID 19524571, 24794231, 24824184]; CDK16 (IntAct/BioGRID) [PMID 22184064, 28514442, 32707033, 33961781]; CENPM (BioGRID) [PMID 33961781]; CERS2 (BioGRID) [PMID 33961781]; COMTD1 (BioGRID) [PMID 33961781]; CTTN (IntAct) [PMID 28877994]; CUL1 (IntAct/BioGRID) [PMID 24794231]; CYP51A1 (BioGRID) [PMID 26186194, 33961781]; DHRS3 (BioGRID) [PMID 33961781]; DUSP22 (BioGRID) [PMID 33961781]; E2F4 (BioGRID) [PMID 35253629]; EFNB1 (BioGRID) [PMID 33961781]; ELAVL1 (BioGRID) [PMID 19322201]; ESR2 (BioGRID) [PMID 29509190]; FYTTD1 (BioGRID) [PMID 26186194, 33961781]; GJB7 (IntAct/BioGRID) [PMID 28514442, 33961781]; GPR141 (IntAct/BioGRID) [PMID 28514442, 33961781]; HBG2 (BioGRID) [PMID 33961781].
CCNY interacts with HNRNPL (BioGRID) [PMID 28611215]; HORMAD2 (BioGRID) [PMID 33961781]; HOXB5 (IntAct/BioGRID) [PMID 26186194, 28514442, 33961781]; HRAS (BioGRID) [PMID 30639242]; KIFAP3 (IntAct/BioGRID) [PMID 28514442, 33961781]; KRAS (IntAct/BioGRID) [PMID 30194290, 30639242]; LRRC59 (IntAct/BioGRID) [PMID 30021884]; MED21 (BioGRID) [PMID 33961781]; MYC (BioGRID) [PMID 35013218]; NAPA (IntAct) [PMID 28877994]; NAPG (IntAct) [PMID 28877994]; NRAS (IntAct/BioGRID) [PMID 30194290]; NUPR1 (BioGRID) [PMID 32780723]; PHGDH (IntAct) [PMID 28877994]; PLEKHA7 (IntAct) [PMID 28877994]; RHOB (BioGRID) [PMID 34079125]; RNF13 (BioGRID) [PMID 33961781]; RNF4 (BioGRID) [PMID 29180619]; RPN1 (IntAct) [PMID 28877994]; RPRD1B (IntAct) [PMID 28877994]; RPSA (IntAct) [PMID 28877994]; RRBP1 (IntAct) [PMID 28877994]; RSPRY1 (IntAct) [PMID 28877994]; SAFB (IntAct) [PMID 28877994]; SDC1 (IntAct/BioGRID) [PMID 28514442, 33961781].
CCNY interacts with SDC4 (IntAct) [PMID 28877994]; SEC13 (IntAct) [PMID 28877994]; SEC23A (IntAct) [PMID 28877994]; SEC23B (IntAct) [PMID 28877994]; SEC24C (IntAct) [PMID 28877994]; SEH1L (IntAct) [PMID 28877994]; SEMA7A (IntAct) [PMID 28877994]; SEPHS1 (IntAct) [PMID 28877994]; SEPTIN2 (IntAct) [PMID 28877994]; SEPTIN7 (IntAct) [PMID 28877994]; SERPINH1 (IntAct) [PMID 28877994]; SET (IntAct) [PMID 28877994]; SETD1A (IntAct) [PMID 28877994]; SF1 (IntAct) [PMID 28877994]; SFPQ (IntAct) [PMID 28877994]; SGF29 (IntAct) [PMID 28877994]; SGTA (IntAct) [PMID 28877994]; SH3GL1 (IntAct) [PMID 28877994]; SH3KBP1 (IntAct) [PMID 28877994]; SHKBP1 (IntAct) [PMID 28877994]; SIPA1L3 (IntAct) [PMID 28877994]; SLBP (IntAct) [PMID 28877994]; SMN1 (IntAct) [PMID 28877994]; SMN2 (IntAct) [PMID 28877994]; SMTN (IntAct) [PMID 28877994].
CCNY interacts with SNRNP70 (IntAct) [PMID 28877994]; SNW1 (IntAct) [PMID 28877994]; SNX9 (IntAct) [PMID 28877994]; SORBS1 (IntAct) [PMID 28877994]; SORBS2 (IntAct) [PMID 28877994]; SPINT1 (IntAct) [PMID 28877994]; SPTAN1 (IntAct) [PMID 28877994]; SPTBN1 (IntAct) [PMID 28877994]; SQSTM1 (IntAct) [PMID 28877994]; SRC (IntAct) [PMID 28877994]; SRRM2 (IntAct) [PMID 28877994]; SRRT (IntAct) [PMID 28877994]; SSR1 (IntAct) [PMID 28877994]; STOML2 (IntAct) [PMID 28877994]; STON2 (IntAct) [PMID 28877994]; TCEAL2 (BioGRID) [PMID 33961781]; TMEM185A (IntAct/BioGRID) [PMID 26186194, 28514442, 33961781]; YWHAB (BioGRID) [PMID 35271311]; YWHAE (IntAct/BioGRID) [PMID 31980649, 35271311]; YWHAG (IntAct/HPRD) [PMID 15324660, 17353931]; YWHAH (IntAct/BioGRID) [PMID 28514442, 33961781]; YWHAZ (BioGRID) [PMID 35271311]; ZDHHC23 (BioGRID) [PMID 33961781].
CCNY is in a complex with CDK14 (IntAct) [PMID 14681455]; CDK16 (IntAct) [PMID 14681455, 19524571, 32098961].